Organism: Caenorhabditis elegans
Source: Alliance of Genome Resources disease annotations
Evidence codes: IEA electronic annotation

Associated genes (4):
- aagr-3 (Glucosidase II subunit alpha): implicated via orthology, IEA based on GANAB (Hsa)
- dnj-29 (J domain-containing protein): implicated via orthology, IEA based on sec63 (Dre)
- aagr-4 (Glycoside hydrolase family 31 N-terminal domain-containing protein): implicated via orthology, IEA based on GANAB (Hsa)
- ZK1307.8 (Glucosidase 2 subunit beta): implicated via orthology, IEA based on Prkcsh (Mmu), prkcsh (Dre)

Further genes annotated to more specific terms (2):
algn-8, hda-6

Disease: polycystic liver disease
A liver disease that is characterized by the presence of multiple cysts located in the liver.
Identifier: DOID:0050770
Synonyms: congenital cystic disease of liver; congenital cystic liver disease; congenital hepatic cyst; fibrocystic liver disease
Parent terms: is a autosomal dominant disease; is a liver disease; is a Cysts
Child terms with annotated genes: polycystic liver disease 2 (1); polycystic liver disease 3 (1); polycystic liver disease 1 (2)
